Structure: embryonic deutocerebrum
Species: Drosophila melanogaster
Database: Alliance of Genome Resources curated wild-type expression
Description: Deutocerebrum of the embryo. It is the middle one of the three supraesophageal neuromeres, posterior to the protocerebrum and anterior to the tritocerebrum. It is part of the antennal segment.
Identifier: FBbt:00001067
Synonyms: embryonic deuterocerebral neuromere; embryonic deuterocerebrum; embryonic deutocerebral neuromere; neuromere b2
Parent terms: is a embryonic supraesophageal neuromere; is a deutocerebrum; part of embryonic antennal segment; part of embryonic central brain
Child terms with annotated genes: posterior deutocerebral neuromere (1)

Genes expressed here (8):
- btd (buttonhead): (blastoderm stage, RNA in situ) PMID:8892232
- ems (empty spiracles): (embryonic stage 15, immunohistochemistry) PMID:11731230
- ey (eyeless): (embryonic stage 13, immunohistochemistry) PMID:11335113; (dorsal closure stage, immunohistochemistry) PMID:11335113; 6 more
- hth (homothorax): (embryonic stage 11, RNA in situ) PMID:20435033
- Poxn (Pox neuro): (embryonic stage 14, immunohistochemistry) PMID:12702651; (embryonic stage 13, immunohistochemistry) PMID:12702651
- sv (shaven): (embryonic stage 14, RNA in situ) PMID:12702651; (embryonic stage 14, in situ reporter) PMID:12702651; 2 more
- tll (tailless): (embryonic stage 15, in situ reporter) PMID:11731230
- toy (twin of eyeless): (embryonic stage 16, immunohistochemistry) PMID:11335113; (embryonic stage 14, immunohistochemistry) PMID:11335113; 6 more
